Organism: Homo sapiens
Source: Human Phenotype Ontology gene annotations

Genes with this phenotype in their diseases (3):
- TFAP2A (transcription factor AP-2 alpha): branchiooculofacial syndrome (OMIM:113620)
- MAP3K7 (mitogen-activated protein kinase kinase kinase 7): cardiospondylocarpofacial syndrome (OMIM:157800, 1/5)
- POLR1D (RNA polymerase I and III subunit D): Treacher Collins syndrome 2 (OMIM:613717, 1/4)

Phenotype: Fusion of middle ear ossicles
Bony fusion of malleus, incus, and stapes.
Identifier: HP:0005473
Synonyms: Fused ossicles
Parent terms: is a Abnormality of the middle ear ossicles; is a Synostosis of joints
